Organism: Caenorhabditis elegans
Source: Alliance of Genome Resources disease annotations
Evidence codes: IEA electronic annotation

Associated genes (9):
- nhr-48 (Nuclear hormone receptor family member nhr-48;Nuclear receptor domain-containing protein): implicated via orthology, IEA based on VDR (Hsa)
- aex-6 (small monomeric GTPase): implicated via orthology, IEA based on RAB27A (Hsa)
- tyr-1 (Putative tyrosinase-like protein tyr-1): implicated via orthology, IEA based on TYR (Hsa), TYRP1 (Hsa)
- daf-12 (Nuclear hormone receptor HR3;Nuclear hormone receptor family member daf-12): implicated via orthology, IEA based on VDR (Hsa)
- tyr-2 (ShKT domain-containing protein): implicated via orthology, IEA based on TYR (Hsa), TYRP1 (Hsa)
- tyr-4 (ShKT domain-containing protein): implicated via orthology, IEA based on TYRP1 (Hsa)
- tyr-3 (Putative tyrosinase-like protein tyr-3): implicated via orthology, IEA based on TYR (Hsa), TYRP1 (Hsa)
- K03B8.6 (uncharacterized protein): implicated via orthology, IEA based on MMP9 (Hsa)
- tyr-5 (Tyrosinase copper-binding domain-containing protein): implicated via orthology, IEA based on TYR (Hsa), TYRP1 (Hsa)

Further genes annotated to more specific terms (80):
aat-1, aat-3, adr-2, apb-3, apd-3, aph-2, blos-1, blos-2, C27H6.8, C35A11.4, ccz-1, csb-1, ctl-1, ctl-2, ctl-3, ddb-1, dsbn-1, egl-15, egl-19, ercc-1, erm-1, F13B12.2, F47E1.2, F47E1.4, F53H4.6,
F53H8.3, F59F5.3, fdgt-1, fln-1, fmi-1, glo-1, glo-2, gspd-1, hlh-30, hmt-1, hsd-1, hsp-1, hum-2, ifc-1, ifc-2, K08F9.1, kxd-1, let-60, lin-45, M57.2, mrp-1, mrp-2, mrp-7, nsf-1, par-4,
pbs-1, pfut-1, plc-4, pola-1, polh-1, ptp-2, ptpn-22, R09B5.11, snai-1, snpn-1, sod-2, sod-3, sup-17, T19D7.6, T23D8.3, tyr-6, unc-130, ver-1, ver-4, vps-33.1, W09G3.6, wdfy-3, xpa-1, xpb-1, xpc-1,
xpd-1, xpf-1, xpg-1, Y32F6B.1, Y73B6BL.289

Disease: pigmentation disease
A skin disease that is characterized by discoloration of the skin.
Identifier: DOID:10123
Synonyms: Ito Syndrome; Pigmentation Disorder; Pigmentation Disorders; Schamberg's disease; Schamberg disease; Schambergs disease
Parent terms: is a skin disease; is a Pathologic Processes
Child terms with annotated genes: xeroderma pigmentosum (11); yellow nail syndrome (1); dyschromatosis symmetrica hereditaria (1); dyschromatosis universalis hereditaria (1); Griscelli syndrome (2); inflammatory poikiloderma with hair abnormalities and acral keratoses (1); X-linked reticulate pigmentary disorder (1); terminal osseous dysplasia (1); Bloch-Sulzberger syndrome (1); neonatal jaundice (8); acanthosis nigricans (7); Hyperpigmentation (15); Hypopigmentation (47)
